AMIGO2 (Homo sapiens): relations recorded in MSigDB transcription factor motif sets

AMIGO2 has its expression controlled by FOXO4; GATA1; HSF1; PITX2; SPZ1.